transforming growth factor beta complex
Sus scrofa, Gene Ontology annotations

A protein complex acting as ligand of the transforming growth factor beta receptor complex, typically a homodimer of any of the TFGbeta isoforms. The precursor of TGFbeta proteins is cleaved into mature TGFbeta and the latency-associated peptide (LAP), which remains non-covalently linked to mature TGFbeta rendering it inactive. TGFbeta is activated by dimerization and dissociation of the LAP.

Identifier: GO:0099126
Synonyms: TGF-beta complex; TGF-beta dimer; TGFB complex; TGFB dimer; TGFbeta complex; TGFbeta dimer
Parent terms: is a extracellular protein-containing complex
Aspect: cellular component
Evidence codes: IEA electronic annotation

Genes annotated directly (2):
- LTBP4 (latent transforming growth factor beta binding protein 4): part of, IEA
- LTBP3 (latent transforming growth factor beta binding protein 3): part of, IEA
